Organism: Mus musculus
Source: PanglaoDB
Organ: Brain
Germ layer: Ectoderm

Canonical markers (3):
Piezo2, Scn10a, Vamp1

Other markers (43):
- Kcnab2 (potassium voltage-gated channel, shaker-related subfamily, beta member 2)
- Scn7a (sodium channel, voltage-gated, type VII, alpha)
- Fgf13 (fibroblast growth factor 13)
- Drgx (dorsal root ganglia homeobox)
- Tac1 (tachykinin 1)
- Clgn (calmegin)
- Zdhhc2 (zinc finger, DHHC domain containing 2)
- Crebrf (CREB3 regulatory factor)
- Atl1 (atlastin GTPase 1)
- Scn9a (sodium channel, voltage-gated, type IX, alpha)
- Prdm12 (PR domain containing 12)
- Slc17a6 (solute carrier family 17 (sodium-dependent inorganic phosphate cotransporter), member 6)
- Add2 (adducin 2)
- Hspb8 (heat shock protein family B (small) member 8)
- Prph (peripherin)
- Vwa5a (von Willebrand factor A domain containing 5A)
- Calca (calcitonin/calcitonin-related polypeptide, alpha)
- Calcb (calcitonin-related polypeptide, beta)
- Gdap1 (ganglioside-induced differentiation-associated-protein 1)
- Sncg (synuclein, gamma)
- Pirt (phosphoinositide-interacting regulator of transient receptor potential channels)
- Parm1 (prostate androgen-regulated mucin-like protein 1)
- Prkx (protein kinase, X-linked)
- Rgs7bp (regulator of G-protein signalling 7 binding protein)
- Fkbp1b (FK506 binding protein 1b)
- Nefh (neurofilament, heavy polypeptide)
- Rufy2 (RUN and FYVE domain-containing 2)
- Avil (advillin)
- Ahnak2 (AHNAK nucleoprotein 2)
- Ccdc92 (coiled-coil domain containing 92)
- Nicn1 (nicolin 1)
- Dgkz (diacylglycerol kinase zeta)
- Prune2 (prune homolog 2)
- Cpne3 (copine III)
- Dgkh (diacylglycerol kinase, eta)
- Phf24 (PHD finger protein 24)
- Gcnt2 (glucosaminyl (N-acetyl) transferase 2)
- Entrep3 (endosomal transmembrane epsin interactor 3)
- Ppp1r1c (protein phosphatase 1, regulatory inhibitor subunit 1C)
- Tln2 (talin 2)
- Nefm (neurofilament, medium polypeptide)
- Dhcr24 (24-dehydrocholesterol reductase)
- Synm (synemin, intermediate filament protein)

Cell type: Trigeminal neurons
